microRNA set: roof of mouth development (GO:0060021)
Species: Homo sapiens
Database: miEAA, GO Annotations indirect mature

microRNAs (689):
hsa-miR-186-5p, hsa-miR-885-3p, hsa-miR-4265, hsa-miR-1321, hsa-miR-4498, hsa-miR-939-3p, hsa-miR-548ae-3p, hsa-miR-4467, hsa-miR-654-3p, hsa-miR-454-3p, hsa-miR-373-5p, hsa-miR-135b-5p, hsa-miR-6777-3p, hsa-miR-2116-3p, hsa-miR-3186-3p, hsa-miR-6795-5p, hsa-miR-495-3p, hsa-miR-4255, hsa-miR-424-5p, hsa-miR-4514, hsa-miR-3609, hsa-miR-122-5p, hsa-miR-1827, hsa-miR-4492, hsa-miR-1343-3p,
hsa-miR-5693, hsa-miR-548am-3p, hsa-miR-588, hsa-miR-302d-5p, hsa-miR-548b-3p, hsa-miR-606, hsa-miR-4439, hsa-miR-302b-3p, hsa-miR-99a-5p, hsa-miR-548z, hsa-miR-6833-5p, hsa-miR-148b-3p, hsa-miR-5681a, hsa-miR-3162-3p, hsa-miR-559, hsa-miR-3200-5p, hsa-miR-6758-3p, hsa-miR-8060, hsa-miR-3977, hsa-miR-548ap-5p, hsa-miR-595, hsa-miR-4316, hsa-miR-8083, hsa-miR-4272, hsa-miR-3978,
hsa-miR-338-5p, hsa-miR-6780a-5p, hsa-miR-548h-3p, hsa-miR-18a-5p, hsa-miR-520h, hsa-miR-92b-3p, hsa-miR-3202, hsa-miR-3175, hsa-miR-6735-3p, hsa-miR-1228-3p, hsa-miR-5701, hsa-miR-34a-5p, hsa-miR-4469, hsa-miR-4420, hsa-miR-10b-5p, hsa-miR-3136-5p, hsa-miR-519b-3p, hsa-miR-4703-5p, hsa-miR-6888-3p, hsa-miR-340-5p, hsa-miR-548ap-3p, hsa-miR-519a-3p, hsa-miR-548ay-3p, hsa-miR-1283, hsa-miR-1249-5p,
hsa-miR-4500, hsa-miR-6516-3p, hsa-miR-518c-5p, hsa-miR-4763-3p, hsa-miR-497-3p, hsa-miR-451a, hsa-miR-204-3p, hsa-miR-6511a-5p, hsa-let-7g-3p, hsa-miR-8075, hsa-miR-6731-5p, hsa-miR-25-3p, hsa-miR-4499, hsa-miR-4752, hsa-miR-548ac, hsa-miR-6853-5p, hsa-miR-7151-3p, hsa-miR-6733-5p, hsa-miR-125a-3p, hsa-miR-424-3p, hsa-miR-675-3p, hsa-miR-4716-5p, hsa-miR-92a-3p, hsa-miR-4289, hsa-miR-548am-5p,
hsa-miR-513c-3p, hsa-miR-4656, hsa-miR-548i, hsa-miR-5002-3p, hsa-miR-6862-3p, hsa-miR-4283, hsa-miR-548w, hsa-miR-449c-5p, hsa-miR-6867-5p, hsa-miR-17-5p, hsa-miR-548d-5p, hsa-miR-6870-5p, hsa-miR-3133, hsa-miR-6804-5p, hsa-miR-4716-3p, hsa-miR-558, hsa-miR-182-5p, hsa-miR-8078, hsa-miR-3145-3p, hsa-miR-6820-5p, hsa-miR-628-5p, hsa-miR-185-5p, hsa-miR-7161-5p, hsa-miR-4284, hsa-miR-6797-5p,
hsa-miR-548aa, hsa-miR-4699-3p, hsa-miR-582-5p, hsa-miR-548j-3p, hsa-miR-7158-3p, hsa-miR-195-5p, hsa-miR-6722-3p, hsa-miR-7111-5p, hsa-miR-204-5p, hsa-miR-92a-2-5p, hsa-miR-513a-3p, hsa-miR-5580-3p, hsa-miR-548ad-5p, hsa-miR-214-5p, hsa-miR-3529-5p, hsa-miR-455-3p, hsa-miR-431-3p, hsa-miR-150-3p, hsa-let-7a-5p, hsa-miR-4472, hsa-miR-5584-5p, hsa-miR-3156-5p, hsa-miR-564, hsa-miR-26b-5p, hsa-miR-5698,
hsa-miR-497-5p, hsa-miR-149-3p, hsa-miR-328-3p, hsa-miR-490-3p, hsa-miR-9-5p, hsa-miR-603, hsa-miR-4760-3p, hsa-miR-5186, hsa-miR-142-3p, hsa-let-7c-5p, hsa-miR-326, hsa-miR-548a-5p, hsa-miR-6514-3p, hsa-miR-6814-3p, hsa-miR-6756-5p, hsa-miR-8089, hsa-miR-1205, hsa-miR-3620-3p, hsa-miR-128-1-5p, hsa-miR-4675, hsa-miR-3151-5p, hsa-miR-31-5p, hsa-miR-548bb-5p, hsa-miR-150-5p, hsa-miR-4708-3p,
hsa-miR-335-5p, hsa-miR-6763-5p, hsa-miR-365b-5p, hsa-miR-106a-3p, hsa-miR-525-3p, hsa-let-7b-5p, hsa-miR-6879-5p, hsa-miR-3927-3p, hsa-miR-6780b-5p, hsa-miR-4703-3p, hsa-miR-7107-5p, hsa-miR-532-3p, hsa-miR-6715b-5p, hsa-miR-3920, hsa-miR-548b-5p, hsa-miR-4271, hsa-miR-4728-5p, hsa-miR-4664-5p, hsa-miR-4311, hsa-miR-125b-5p, hsa-miR-4732-5p, hsa-miR-7111-3p, hsa-miR-486-3p, hsa-miR-1909-3p, hsa-miR-4691-3p,
hsa-miR-7112-5p, hsa-miR-655-3p, hsa-miR-3121-3p, hsa-miR-6507-3p, hsa-miR-98-5p, hsa-miR-4800-5p, hsa-miR-6883-5p, hsa-miR-21-5p, hsa-miR-330-5p, hsa-miR-106a-5p, hsa-miR-6132, hsa-miR-6851-5p, hsa-miR-764, hsa-miR-651-3p, hsa-miR-616-5p, hsa-miR-187-5p, hsa-miR-6499-3p, hsa-miR-548h-5p, hsa-miR-181c-5p, hsa-miR-6857-5p, hsa-miR-4668-5p, hsa-miR-664b-5p, hsa-miR-1908-5p, hsa-miR-504-3p, hsa-miR-6893-3p,
hsa-miR-8063, hsa-miR-6852-5p, hsa-miR-4693-3p, hsa-let-7a-2-3p, hsa-miR-421, hsa-miR-4260, hsa-miR-4519, hsa-miR-6796-3p, hsa-miR-520a-3p, hsa-miR-4671-5p, hsa-miR-6856-5p, hsa-miR-4489, hsa-miR-194-3p, hsa-miR-3678-3p, hsa-miR-372-5p, hsa-miR-7849-3p, hsa-miR-3199, hsa-miR-548j-5p, hsa-miR-3620-5p, hsa-miR-106b-5p, hsa-miR-7843-5p, hsa-miR-425-5p, hsa-miR-3180, hsa-miR-410-3p, hsa-miR-302c-5p,
hsa-miR-501-5p, hsa-miR-6838-5p, hsa-miR-3689b-3p, hsa-miR-6504-3p, hsa-miR-484, hsa-miR-3154, hsa-miR-8052, hsa-miR-362-3p, hsa-miR-452-5p, hsa-miR-6797-3p, hsa-miR-4269, hsa-miR-216a-3p, hsa-miR-4277, hsa-miR-6514-5p, hsa-miR-346, hsa-let-7g-5p, hsa-miR-449a, hsa-miR-302d-3p, hsa-miR-103a-3p, hsa-miR-30b-3p, hsa-miR-205-3p, hsa-miR-562, hsa-miR-20b-5p, hsa-miR-4700-5p, hsa-miR-3680-3p,
hsa-miR-372-3p, hsa-miR-744-5p, hsa-miR-3619-5p, hsa-miR-5001-5p, hsa-miR-676-5p, hsa-miR-4665-5p, hsa-miR-30e-3p, hsa-miR-4646-5p, hsa-miR-4474-5p, hsa-miR-3190-3p, hsa-miR-5002-5p, hsa-miR-3157-5p, hsa-miR-30d-3p, hsa-miR-7-5p, hsa-miR-548ay-5p, hsa-miR-3689d, hsa-miR-4536-5p, hsa-miR-548aj-3p, hsa-miR-4525, hsa-miR-1243, hsa-miR-6134, hsa-miR-6887-3p, hsa-miR-7154-5p, hsa-miR-4753-3p, hsa-miR-584-3p,
hsa-miR-3179, hsa-miR-6782-5p, hsa-miR-101-3p, hsa-miR-196b-5p, hsa-miR-147a, hsa-miR-544b, hsa-miR-3196, hsa-miR-3150a-3p, hsa-miR-181b-2-3p, hsa-miR-6076, hsa-miR-34b-5p, hsa-miR-492, hsa-miR-197-3p, hsa-miR-6878-5p, hsa-miR-877-3p, hsa-miR-15b-5p, hsa-miR-466, hsa-miR-4434, hsa-miR-4677-3p, hsa-miR-1296-3p, hsa-miR-6829-5p, hsa-miR-1273h-3p, hsa-miR-31-3p, hsa-miR-548ae-5p, hsa-miR-548s,
hsa-miR-1275, hsa-miR-548aq-3p, hsa-miR-193b-5p, hsa-miR-2682-5p, hsa-miR-3688-3p, hsa-miR-4425, hsa-miR-216a-5p, hsa-miR-610, hsa-miR-320a-3p, hsa-miR-6739-5p, hsa-miR-4725-3p, hsa-miR-1185-1-3p, hsa-miR-548as-5p, hsa-miR-127-3p, hsa-miR-548ak, hsa-miR-6735-5p, hsa-miR-524-5p, hsa-miR-202-5p, hsa-miR-4632-5p, hsa-miR-23a-5p, hsa-miR-4773, hsa-miR-7845-5p, hsa-miR-4747-5p, hsa-miR-632, hsa-miR-3529-3p,
hsa-miR-383-3p, hsa-miR-548x-3p, hsa-miR-4692, hsa-miR-8485, hsa-miR-6824-3p, hsa-miR-519e-5p, hsa-miR-1276, hsa-miR-5590-3p, hsa-miR-140-3p, hsa-miR-199a-5p, hsa-miR-551b-5p, hsa-miR-6766-5p, hsa-miR-342-5p, hsa-miR-936, hsa-miR-762, hsa-miR-590-3p, hsa-miR-761, hsa-miR-6806-5p, hsa-miR-6887-5p, hsa-miR-190a-3p, hsa-miR-590-5p, hsa-miR-6778-5p, hsa-miR-6077, hsa-miR-374b-3p, hsa-miR-4649-3p,
hsa-miR-548ao-3p, hsa-miR-377-3p, hsa-miR-4463, hsa-miR-129-1-3p, hsa-miR-8072, hsa-miR-4745-5p, hsa-miR-548c-5p, hsa-miR-9500, hsa-miR-1273h-5p, hsa-miR-8076, hsa-miR-4282, hsa-miR-519c-3p, hsa-miR-6127, hsa-miR-6764-3p, hsa-miR-5093, hsa-miR-6836-5p, hsa-miR-7162-3p, hsa-miR-370-3p, hsa-miR-6133, hsa-miR-548ah-3p, hsa-miR-4701-5p, hsa-miR-7515, hsa-miR-548bb-3p, hsa-miR-186-3p, hsa-miR-1976,
hsa-miR-449b-5p, hsa-miR-202-3p, hsa-miR-215-5p, hsa-miR-2467-3p, hsa-miR-940, hsa-miR-223-5p, hsa-miR-5688, hsa-miR-548y, hsa-miR-6811-3p, hsa-miR-409-3p, hsa-miR-4741, hsa-miR-433-5p, hsa-miR-4288, hsa-miR-6130, hsa-miR-4789-3p, hsa-miR-873-5p, hsa-miR-6502-5p, hsa-miR-3191-5p, hsa-let-7d-5p, hsa-miR-145-5p, hsa-miR-3143, hsa-miR-503-3p, hsa-miR-519d-3p, hsa-miR-3065-5p, hsa-miR-3689a-3p,
hsa-miR-4516, hsa-miR-10a-3p, hsa-miR-335-3p, hsa-miR-6781-5p, hsa-miR-329-3p, hsa-miR-8068, hsa-miR-301b-3p, hsa-miR-6816-5p, hsa-miR-155-5p, hsa-miR-6755-3p, hsa-miR-646, hsa-miR-711, hsa-miR-342-3p, hsa-miR-3942-5p, hsa-miR-4322, hsa-miR-6795-3p, hsa-miR-203b-3p, hsa-miR-3973, hsa-miR-95-5p, hsa-miR-5011-5p, hsa-miR-6876-5p, hsa-miR-374c-5p, hsa-miR-4524a-5p, hsa-miR-181b-3p, hsa-miR-6793-5p,
hsa-miR-6868-5p, hsa-miR-5585-3p, hsa-miR-6873-5p, hsa-miR-548l, hsa-miR-185-3p, hsa-miR-548at-3p, hsa-miR-6835-3p, hsa-miR-1470, hsa-miR-1245b-3p, hsa-miR-6893-5p, hsa-miR-552-3p, hsa-miR-302b-5p, hsa-miR-6779-5p, hsa-miR-4287, hsa-miR-3670, hsa-miR-6768-5p, hsa-miR-128-2-5p, hsa-let-7e-5p, hsa-miR-4290, hsa-miR-3138, hsa-miR-4723-3p, hsa-miR-4534, hsa-miR-3147, hsa-miR-6814-5p, hsa-miR-6757-3p,
hsa-miR-6758-5p, hsa-miR-3153, hsa-miR-6129, hsa-miR-6799-5p, hsa-miR-520d-5p, hsa-miR-548u, hsa-miR-181a-5p, hsa-miR-488-3p, hsa-miR-15a-5p, hsa-miR-1185-2-3p, hsa-miR-122-3p, hsa-miR-6825-5p, hsa-miR-411-5p, hsa-miR-4302, hsa-miR-222-3p, hsa-miR-3119, hsa-miR-5697, hsa-miR-4742-5p, hsa-miR-629-3p, hsa-miR-6831-5p, hsa-miR-4736, hsa-miR-1234-3p, hsa-miR-1200, hsa-miR-4422, hsa-let-7f-5p,
hsa-miR-3665, hsa-miR-4775, hsa-miR-376c-3p, hsa-miR-24-3p, hsa-miR-892c-3p, hsa-miR-6505-5p, hsa-miR-5700, hsa-miR-27a-3p, hsa-miR-151a-3p, hsa-miR-4481, hsa-miR-939-5p, hsa-miR-526b-3p, hsa-miR-3666, hsa-miR-4510, hsa-miR-5197-3p, hsa-miR-16-5p, hsa-miR-301a-3p, hsa-miR-6808-5p, hsa-miR-548n, hsa-miR-4767, hsa-miR-6872-5p, hsa-miR-34c-5p, hsa-miR-128-3p, hsa-miR-369-3p, hsa-miR-548ar-5p,
hsa-miR-211-3p, hsa-miR-548au-5p, hsa-miR-433-3p, hsa-miR-1303, hsa-miR-19a-3p, hsa-miR-4739, hsa-miR-130a-3p, hsa-miR-3689c, hsa-miR-192-5p, hsa-miR-211-5p, hsa-miR-5100, hsa-miR-196a-5p, hsa-miR-4279, hsa-miR-371a-5p, hsa-miR-503-5p, hsa-miR-6807-5p, hsa-miR-193a-5p, hsa-miR-4296, hsa-miR-548aq-5p, hsa-miR-483-5p, hsa-miR-6867-3p, hsa-miR-4728-3p, hsa-miR-6826-3p, hsa-miR-214-3p, hsa-miR-6784-3p,
hsa-miR-373-3p, hsa-miR-27b-3p, hsa-miR-129-2-3p, hsa-miR-6818-5p, hsa-miR-5582-3p, hsa-miR-3180-3p, hsa-miR-6783-3p, hsa-miR-7150, hsa-miR-6516-5p, hsa-miR-7113-3p, hsa-miR-548c-3p, hsa-miR-93-5p, hsa-miR-4721, hsa-miR-296-3p, hsa-miR-4324, hsa-miR-19b-3p, hsa-miR-8082, hsa-miR-221-3p, hsa-miR-1231, hsa-miR-4723-5p, hsa-miR-5088-5p, hsa-miR-598-3p, hsa-miR-2392, hsa-miR-1265, hsa-miR-33a-3p,
hsa-miR-4779, hsa-miR-6809-3p, hsa-miR-6787-5p, hsa-miR-3681-3p, hsa-miR-371b-5p, hsa-miR-7159-5p, hsa-miR-3183, hsa-miR-5703, hsa-miR-505-3p, hsa-miR-491-5p, hsa-miR-6785-5p, hsa-miR-218-5p, hsa-miR-3074-3p, hsa-miR-200c-3p, hsa-miR-4476, hsa-miR-4424, hsa-miR-5007-3p, hsa-miR-6802-3p, hsa-miR-191-5p, hsa-miR-140-5p, hsa-miR-4537, hsa-miR-4458, hsa-miR-3960, hsa-miR-149-5p, hsa-miR-6760-3p,
hsa-miR-6165, hsa-miR-7106-5p, hsa-miR-548d-3p, hsa-miR-524-3p, hsa-miR-3148, hsa-miR-4480, hsa-miR-4679, hsa-miR-4276, hsa-miR-6770-5p, hsa-miR-507, hsa-miR-6832-5p, hsa-miR-23b-5p, hsa-miR-365a-5p, hsa-miR-374a-5p, hsa-miR-4436b-3p, hsa-miR-4676-3p, hsa-miR-8062, hsa-miR-653-3p, hsa-miR-627-3p, hsa-miR-7977, hsa-miR-4685-3p, hsa-miR-943, hsa-miR-3140-3p, hsa-miR-625-5p, hsa-miR-4524b-5p,
hsa-miR-6794-5p, hsa-miR-3941, hsa-miR-3942-3p, hsa-miR-6847-5p, hsa-miR-450b-5p, hsa-miR-4756-5p, hsa-miR-624-5p, hsa-miR-4789-5p, hsa-miR-20a-5p, hsa-miR-6769b-3p, hsa-miR-2110, hsa-miR-5196-5p, hsa-miR-6742-3p, hsa-miR-8085, hsa-miR-4713-5p, hsa-miR-1227-5p, hsa-miR-142-5p, hsa-miR-30a-3p, hsa-miR-4295, hsa-miR-1910-3p, hsa-miR-130b-3p, hsa-miR-4667-5p, hsa-miR-3613-3p, hsa-miR-3187-3p, hsa-miR-379-5p,
hsa-let-7f-2-3p, hsa-miR-548o-5p, hsa-miR-630, hsa-miR-298, hsa-miR-3934-5p, hsa-miR-3163, hsa-miR-4450, hsa-miR-1253, hsa-miR-25-5p, hsa-miR-548ah-5p, hsa-let-7i-5p, hsa-miR-4796-3p, hsa-miR-1301-5p, hsa-miR-124-3p, hsa-miR-1207-5p, hsa-miR-557, hsa-miR-3177-5p, hsa-miR-3606-3p, hsa-miR-574-5p, hsa-miR-570-3p, hsa-miR-203a-3p, hsa-miR-765, hsa-miR-663a, hsa-miR-4435, hsa-miR-4447,
hsa-miR-548ab, hsa-miR-1261, hsa-miR-548v, hsa-miR-548t-3p, hsa-miR-520g-3p, hsa-miR-5010-5p, hsa-miR-615-3p, hsa-miR-1343-5p, hsa-miR-1233-5p, hsa-miR-1587, hsa-miR-4438, hsa-miR-515-5p, hsa-miR-4462, hsa-miR-4643
